chaperones modulate interferon signaling pathway
Homo sapiens, Harmonizome dataset Biocarta Pathways

Link: http://cgap.nci.nih.gov/Pathways/BioCarta/h_tidPathway
Set type: pathway
Association: protein-pathway associations from curated pathways
Measurement: association by literature curation

Genes (18):
CHUK, CNTN2, DNAJA3, FRA16A, HSPA1A, IFNG, IFNGR1, IKBKB, IKBKG, JAK2, LIN7A, NFKBIA, RB1, RELA, TAX1BP3, TP53, USH1C, WT1
